Set: Adult Atypical Meningioma
Species: Homo sapiens
Database: Harmonizome dataset DisGeNET Gene-Disease Associations
Link: https://www.disgenet.org/browser/0/1/0/C1332184
Set type: disease
Association: gene-disease associations curated from genetic association studies
Measurement: genetic association by data aggregation from genome-wide association and other genetic association studies

Genes (9):
- ADIPOQ (adiponectin, C1Q and collagen domain containing)
- CDKN2A (cyclin dependent kinase inhibitor 2A)
- CDKN2B (cyclin dependent kinase inhibitor 2B)
- MBD2 (methyl-CpG binding domain protein 2)
- MIB1 (MIB E3 ubiquitin protein ligase 1)
- MKI67 (marker of proliferation Ki-67)
- STMN1 (stathmin 1)
- TNKS (tankyrase)
- ZBTB7C (zinc finger and BTB domain containing 7C)
